Organism: Homo sapiens
Source: miEAA, miRWalk GO mature

microRNAs (4):
- hsa-miR-1-3p
- hsa-miR-148b-3p
- hsa-miR-9-5p
- hsa-miR-335-5p

microRNA set: GO0097029 mature dendritic cell differentiation
